Structure: larval ventral multidendritic neuron vdaA
Species: Drosophila melanogaster
Database: Alliance of Genome Resources curated wild-type expression
Description: Larval class II multidendritic neuron with its soma in a relatively anterior position in the ventral vdaA-D cluster (Grueber et al., 2003; Orgogozo and Grueber, 2005; Veling et al., 2019). Its axon fasciculates with the segmental nerve (Campos-Ortega and Hartenstein, 1997).
Identifier: FBbt:00002055
Synonyms: vmd4
Parent terms: is a larval segmental nerve sensory neuron; is a larval ventral cluster group multidendritic neuron; is a larval multidendritic class II neuron

Genes expressed here (1):
- ct (cut): (embryonic stage 16, immunohistochemistry) PMID:12654247
